GO term: positive regulation of Schwann cell migration
Species: Mus musculus
Database: Gene Ontology annotations
Description: Any process that activates or increases the frequency, rate or extent of Schwann cell migration.
Identifier: GO:1900149
Synonyms: up regulation of Schwann cell migration; up-regulation of Schwann cell migration; upregulation of Schwann cell migration
Parent terms: is a regulation of Schwann cell migration; is a positive regulation of glial cell migration
Regulates: positively regulates Schwann cell migration
Child terms with annotated genes: positive regulation of Schwann cell chemotaxis (1)
Aspect: biological process
Evidence codes: ISO sequence orthology

Genes annotated directly: involved in, ISO (6):
- Fgf9 (fibroblast growth factor 9)
- Ntm (neurotrimin)
- Grin1 (glutamate receptor, ionotropic, NMDA1 (zeta 1))
- Ptprz1 (protein tyrosine phosphatase receptor type Z, polypeptide 1)
- Fubp1 (far upstream element (FUSE) binding protein 1)
- Lrp1 (low density lipoprotein receptor-related protein 1)

Further genes annotated to more specific terms (1):
Tiam1
